Organism: Homo sapiens
Source: miEAA, TAM Function precursor

microRNAs (2):
hsa-mir-379, hsa-mir-599

microRNA set: Vascular Smooth Muscle Cell Migration
